Organism: Homo sapiens
Source: DisGeNET, curated associations
Class: Neoplastic Process

Associated genes (6):
- MEN1 (menin 1): score 0.70; ORPHANET; 1 papers
- AIP (AHR interacting HSP90 co-chaperone): score 0.70; GENOMICS_ENGLAND, ORPHANET; 2 papers
- PRL (prolactin): score 0.60; CTD; 4 papers
- BMP4 (bone morphogenetic protein 4): score 0.54; CTD; 1 papers
- CEBPD (CCAAT enhancer binding protein delta): score 0.31; CTD; 1 papers
- CDH23 (cadherin related 23): score 0.30; ORPHANET; 1 papers

Disease: Prolactinoma
UMLS: C0033375
